Organism: Homo sapiens
Source: Enrichr library Orphanet Augmented 2021
Set type: genes associated with a disease
Resource: http://www.orphadata.org/

Genes (101):
CACNB2, AGBL4, WDPCP, GRM7, ZNF793, ATP10B, CYP3A5, FAM135B, ZNF26, CACNA1A, TMEM212, DIP2C-AS1, CACNA1D, CNNM2, MACROD2, CFAP54, SVOP, MPV17L, SRGAP3, DMAC2L, TMEM45A, BTBD9, RPAP2, INTU, MROH7,
PBOV1, ZNF774, MCF2L, CATSPER2, AKAP9, PARD6B, XKR4, CDKL5, SSTR2, MGAT4C, CFAP221, ARHGEF38, FAM221A, PCDHA4, MYO15A, BCAS1, CFAP69, KIF6, SLC35E3, NWD1, MIPOL1, GNRHR2, OPHN1, SGSM1, KCNJ3,
FTO, EPHA10, FAM228B, ADAMTSL3, NEK5, RAB3IP, RASEF, HEPACAM, GDPGP1, PTCHD1, REPS2, CHDH, TRMT9B, FRK, GSTO2, SLC60A1, FAM47E, SPATA6L, BAZ2B, RPS6KA5, ABAT, KCNJ6, SLC3A1, FRRS1L, CCDC125,
FSIP2, ORC4, DCDC1, TTC6, ASTN2, UNC80, KSR2, NOPCHAP1, ZNF483, KPNA5, CCDC122, MAP3K13, ATP9B, COL28A1, IYD, CCDC30, PTPRT, TBC1D8B, KCNB1, DNAH7, ANKS1B, ZNF493, KIAA1328, NCALD, HNRNPA1P54,
MCF2L2

Gene set: Sinoatrial node dysfunction and deafness ORPHA:324321
